glucuronolactone reductase activity
Bos taurus, Gene Ontology annotations

Catalysis of the reaction: L-gulono-1,4-lactone + NADP+ = D-glucurono-3,6-lactone + H+ + NADPH.

Identifier: GO:0047941
Parent terms: is a oxidoreductase activity, acting on the CH-OH group of donors, NAD or NADP as acceptor
Aspect: molecular function
Evidence codes: IEA electronic annotation; ISS sequence or structural similarity

Genes annotated directly (1):
- AKR1A1 (aldo-keto reductase family 1 member A1): enables, IEA; ISS
